# positive regulation of brassinosteroid mediated signaling pathway

Organism: Arabidopsis thaliana
Source: Gene Ontology annotations
Aspect: biological process
Evidence codes: IBA biological aspect of ancestor; IEA electronic annotation; IGI genetic interaction; IMP mutant phenotype

Any process that activates or increases the frequency, rate or extent of brassinosteroid mediated signaling pathway.

Genes annotated directly (13):
- AT1G67160 (F-box/kelch-repeat protein, putative (DUF295)): involved in, IMP PMID:28575660
- CML38 (calmodulin-like 38): involved in, IGI with PEPR2 PMID:34618046
- BSU1 (Serine/threonine protein phosphatase family protein): involved in, IMP PMID:21855796
- CDL1 (Protein kinase superfamily protein): acts upstream of or within, IMP PMID:21855796
- CDG1 (Protein kinase superfamily protein): acts upstream of or within, IMP PMID:21855796
- ABCB19 (ATP binding cassette subfamily B19): acts upstream of or within positive effect, IMP PMID:38513023 | involved in, IMP PMID:39497419; IEA
- AT3G03730 (F-box/kelch-repeat protein, putative (DUF295)): involved in, IMP PMID:28575660
- TOR (target of rapamycin): involved in, IMP PMID:27345161
- AT4G12820 (F-box/kelch-repeat protein, putative (DUF295)): involved in, IMP PMID:28575660
- ABCB13 (P-glycoprotein 13): involved in, IEA
- AT4G12810 (F-box family protein): involved in, IMP PMID:28575660
- AT1G63100 (GRAS family transcription factor): involved in, IBA; IEA
- ABCB1 (ATP binding cassette subfamily B1): acts upstream of or within positive effect, IMP PMID:38513023 | involved in, IMP PMID:39497419; IEA

Identifier: GO:1900459
Synonyms: activation of brassinosteroid mediated signalling; positive regulation of brassinosteroid mediated signalling; up regulation of brassinosteroid mediated signaling pathway; up regulation of brassinosteroid mediated signalling; up-regulation of brassinosteroid mediated signaling pathway; up-regulation of brassinosteroid mediated signalling
Parent terms: is a positive regulation of signal transduction; is a regulation of brassinosteroid mediated signaling pathway
Regulates: positively regulates brassinosteroid mediated signaling pathway
